Structure: IL2L
Species: Caenorhabditis elegans
Database: WormBase anatomy annotations
Description: Inner labial neuron
Identifier: WBbt:0004541
Parent terms: is a IL2 neuron; is a head neuron; part of IL sensillum left; part of anterior ganglion (post)

Genes expressed here (59):
- ace-3 (Carboxylic ester hydrolase): WBPaper00049020 | enriched, WBPaper00061340
- ace-4 (Carboxylic ester hydrolase): WBPaper00049020
- ccpp-1 (Cytosolic carboxypeptidase 1): WBPaper00040278
- cfi-1 (AT-rich interactive domain-containing protein cfi-1): WBPaper00005226 | enriched, WBPaper00061340; WBPaper00065841
- cha-1 (Choline O-acetyltransferase): WBPaper00044605
- che-2 (WD_REPEATS_REGION domain-containing protein): WBPaper00003761 | enriched, WBPaper00061340; WBPaper00065841
- cho-1 (High-affinity choline transporter 1): WBPaper00044605; WBPaper00049020
- cil-7 (CILiary localization): WBPaper00046900 | enriched, WBPaper00061340; WBPaper00061651; WBPaper00065841
- clhm-1 (Calcium homeostasis modulator protein): WBPaper00043972 | enriched, WBPaper00061651; WBPaper00065841
- daf-1 (Cell surface receptor daf-1): WBPaper00004282
- daf-19 (RFX-like transcription factor daf-19): WBPaper00037652 | enriched, WBPaper00061340
- daf-25 (Dauer abnormal formation protein 25): WBPaper00037836
- daf-37 (G-protein coupled receptor daf-37): WBPaper00041157
- daf-38 (G-protein coupled receptor daf-38): WBPaper00041157
- des-2 (Acetylcholine receptor DES-2-like protein;Acetylcholine receptor subunit alpha-type des-2): WBPaper00003338
- dma-1 (LRRCT domain-containing protein): WBPaper00060449
- dop-3 (Dopamine receptor 3): WBPaper00060815
- dop-6 (G-protein coupled receptors family 1 profile domain-containing protein): WBPaper00050525; WBPaper00060815
- dyf-3 (Clusterin-associated protein 1 homolog): WBPaper00024960 | enriched, WBPaper00061340; WBPaper00061651; WBPaper00065841
- egl-2 (Potassium voltage-gated channel protein eag): WBPaper00003771 | enriched, WBPaper00061340; WBPaper00065841
- enpp-1 (Ectonucleotide pyrophosphatase/phosphodiesterase C27A7.1;NUC domain-containing protein): WBPaper00062669
- exc-7 (RRM domain-containing protein): WBPaper00058767 | enriched, WBPaper00061340
- gcy-19 (Guanylate cyclase): WBPaper00027174
- inx-18 (Innexin): WBPaper00034741
- klp-6 (Kinesin-like protein): WBPaper00025021; WBPaper00060815 | enriched, WBPaper00061340; WBPaper00061651; WBPaper00065841
- kpc-1 (Furin-like protease kpc-1): WBPaper00044031
- lag-2 (Protein lag-2): WBPaper00031997
- lgc-38 (Gamma-aminobutyric acid receptor subunit beta): WBPaper00050266
- lgc-53 (Neur_chan_memb domain-containing protein): WBPaper00050525
- lin-41 (Protein lin-41): WBPaper00061922
- lys-1 (Lysozyme-like protein 1): WBPaper00005382
- madd-4 (Protein madd-4): WBPaper00040335
- mapk-15 (Mitogen-activated protein kinase 15): WBPaper00051560 | enriched, WBPaper00061340
- nas-13 (Zinc metalloproteinase nas-13): WBPaper00035910
- ncr-1 (NPC intracellular cholesterol transporter 1 homolog 1): WBPaper00024550
- nphp-2 (ANK_REP_REGION domain-containing protein): WBPaper00040842 | enriched, WBPaper00061340
- npr-1 (Neuropeptide receptor npr-1): WBPaper00005512
- npr-10 (G-protein coupled receptors family 1 profile domain-containing protein): WBPaper00061871
- npr-5 (G-protein coupled receptors family 1 profile domain-containing protein): WBPaper00033064
- odr-2 (Homolog of Odr-2 (Two);Protein quiver;Protein sleepless): WBPaper00004498
- oig-1 (Immunoglobulin domain-containing protein oig-1): uncertain
- osm-3 (Osmotic avoidance abnormal protein 3): WBPaper00002154 | enriched, WBPaper00061340; WBPaper00065841
- osm-6 (Intraflagellar transport protein 52 C-terminal domain-containing protein): WBPaper00002980 | enriched, WBPaper00061340; WBPaper00065841
- osm-9 (Ion transport domain-containing protein): WBPaper00002930
- pnc-1 (nicotinamidase): WBPaper00045161 | enriched, WBPaper00061340; WBPaper00061651
- rab-28 (Ras-related protein Rab-28): WBPaper00059362 | enriched, WBPaper00061340
- sax-7 (Fibronectin type-III domain-containing protein;Neuroglian): enriched, WBPaper00061340 | uncertain
- sox-2 (HMG box domain-containing protein;Transcription factor sox-2): WBPaper00047042; WBPaper00048517 | enriched, WBPaper00061340
- srab-12 (Serpentine Receptor, class AB (class A-like)): WBPaper00024667
- tba-6 (Tubulin alpha chain): WBPaper00036195 | enriched, WBPaper00061340; WBPaper00061651; WBPaper00065841
- tcl-2 (T-cell defective protein 2): WBPaper00005832
- top-1 (DNA topoisomerase 1): WBPaper00040927
- ttll-11 (Tubulin polyglutamylase ttll-11): WBPaper00053343 | enriched, WBPaper00061340; WBPaper00065841
- unc-103 (Cyclic nucleotide-binding domain-containing protein;Potassium voltage-gated channel unc-103): WBPaper00027020
- unc-17 (Vesicular acetylcholine transporter unc-17): WBPaper00044605; WBPaper00049020; WBPaper00060815 | enriched, WBPaper00061651
- unc-39 (Homeobox protein unc-39): WBPaper00060123; WBPaper00060815 | enriched, WBPaper00061340; WBPaper00061651; WBPaper00065841
- unc-5 (Netrin receptor unc-5): WBPaper00003924
- unc-86 (Transcription factor unc-86): WBPaper00001357; WBPaper00060123; WBPaper00060815 | enriched, WBPaper00061340; WBPaper00061651; WBPaper00065841
- unc-9 (Innexin;Innexin unc-9): WBPaper00034741

Genes expressed here: WBPaper00053510 (4):
- srg-5 (Serpentine receptor class gamma-5)
- srh-71 (Serpentine Receptor, class H)
- srr-7 (Gustatory receptor)
- sru-12 (Serpentine Receptor, class U)

Genes expressed here: WBPaper00060123 (12):
ceh-88, ceh-100, ceh-48, ceh-30, ceh-41, ceh-74, ceh-58, ceh-39, ceh-38, ceh-82, ceh-21, ceh-44

Genes expressed here: enriched, WBPaper00061340 (166):
acbp-7, acc-4, agr-1, AH9.6, amt-2, aqp-12, arl-13, bbln-1, bbs-1, bre-1, C02B10.3, C04A11.2, C05E11.3, C05G5.5, C06E7.2, C08F1.8, C09D4.1, C17H12.10, C25E10.5, C29F7.3, C30A5.16, C31H2.14, C33A12.3, C36B1.11, C37C3.17,
C43H6.6, C44B11.1, C54G6.2, C56C10.9, cah-2, cat-6, ccdc-149, cdka-1, ceh-31, ceh-8, cfap-20, cfap-36, che-13, chtb-3, cka-2, clc-6, cle-1, cutl-15, D1081.6, dhhc-14, dop-5, dyf-18, dyf-19, dyf-5, dyf-6,
dyf-7, dylt-2, egl-18, F11A10.6, F13E9.11, F19G12.11, F19G12.3, F26A1.3, F30F8.5, F36D4.1, F41E7.9, F44E2.10, F45E1.1, F47D12.7, F48E3.2, F48E3.9, F48E8.8, F49H12.3, F53G12.4, F55D12.1, F58A6.2, F59G1.4, fbxa-13, fbxb-69, fkh-8,
fmil-1, gasr-8, glr-8, gogo-1, gst-11, H03A11.2, hhat-2, hil-7, his-35, hsd-2, K07C11.10, K07F5.8, K11H12.7, kola-3, lagr-1, lfi-1, lgc-47, lhpp-1, M01A8.1, M01D1.12, M03E7.2, M110.9, marc-3, meic-1, mig-39,
mks-2, mks-6, mksr-1, mksr-2, ncam-1, nhr-112, nhr-143, nhr-154, nhr-44, nhr-50, nhr-55, nhr-63, nlp-48, nlp-6, npr-16, npr-43, npr-6, nrx-1, nssp-32, nssp-56, pdxk-1, pfut-1, ptl-1, R01H2.8, R102.2,
ric-19, rig-3, rig-5, rom-2, rop-1, sad-1, shw-3, sym-3, T10B5.4, T24A6.7, talp-3, tbc-7, tmem-107, tmem-138, tmem-17, tpan-1, tps-2, ugt-50, unc-53, W02F12.2, W05H12.1, W06F12.2, W06F12.3, wrk-1, xbx-1,
xbx-4, Y102A11A.2, Y102A11A.9, Y17D7B.10, Y38E10A.2, Y50C1A.2, Y50D4B.1, Y54G2A.26, Y57E12AR.1, Y64G10A.7, ZC132.11, ZK287.1, ZK757.2, ZK813.5, ZK816.1, zmp-5

Genes expressed here: enriched, WBPaper00061340; WBPaper00061651; WBPaper00065841 (41):
- K12B6.4 (Conserved plasma membrane protein)
- T02G5.3 (EF-hand domain-containing protein)
- cwp-4 (Coexpressed With Polycystins)
- C24A3.1 (Kinesin-like protein;t-SNARE coiled-coil homology domain-containing protein)
- clc-31 (Claudin family protein)
- ift-20 (Intraflagellar transport protein 20 homolog)
- nssp-4 (uncharacterized protein)
- cdkl-1 (Cyclin-dependent kinase-like 1;cyclin-dependent kinase)
- cah-1 (Alpha-carbonic anhydrase domain-containing protein;Putative carbonic anhydrase-like protein 1)
- K05F1.13 (C2H2-type domain-containing protein)
- ddn-3 (Cysteine-rich transmembrane domain-containing protein)
- ddn-2 (Protein sleepless)
- T01G6.1 (DeHydrogenases, Short chain)
- nssp-59 (Protein quiver)
- arl-3 (ADP-ribosylation factor-like protein 3)
- nssp-73 (Activin_recp domain-containing protein)
- pacl-1 (Polycystin-Associated Channel-Like)
- nssp-75 (Protein sleepless)
- nssp-65 (Activin_recp domain-containing protein)
- CC8.3 (Cysteine-rich transmembrane CYSTM domain-containing protein)
- ift-81 (Intraflagellar transport protein 81 homolog)
- degl-1 (DEgenerin Like)
- arrd-28 (Arrestin C-terminal-like domain-containing protein)
- egas-4 (EGF-like domain-containing protein)
- zchc-1A (Zinc finger C2HC domain-containing protein zchc-1A)
- C27A2.8 (Protein sleepless)
- che-12 (Crescerin-like protein che-12)
- asic-2 (Degenerin-like protein asic-2)
- cepr-104.1 (CEntrosomal Protein Related)
- cepr-104.3 (Centrosomal protein CEP104 N-terminal domain-containing protein)
- C33A12.4 (TFIP11)
- F09B12.5 (Low-density lipoprotein receptor-related protein 2)
- clec-194 (C-type lectin domain-containing protein)
- F31F7.2 (VWFA domain-containing protein)
- T08G5.1 (Titin)
- bbs-8 (Tetratricopeptide repeat protein 8)
- T06D8.2 (UVR domain-containing protein)
- F15E6.9 (RING-type domain-containing protein)
- C41G7.7 (uncharacterized protein)
- nssp-71 (neuronal small secreted protein)
- W07G1.1 (Doublecortin domain-containing protein)

Genes expressed here: enriched, WBPaper00061340; WBPaper00065841 (56):
bbs-2, bbs-4, bbs-5, bbs-9, best-22, C30A5.10, C54H2.4, C56E6.4, ccep-290, che-11, che-3, daf-10, dyf-1, dyf-13, dyf-2, egl-23, F01E11.3, F40F8.12, F59B10.2, H12D21.10, H13N06.7, ift-139, ift-74, ifta-1, ifta-2,
iglr-3, jbts-14, K08F8.7, lgc-20, mec-6, mks-1, mks-3, mks-5, nphp-1, nphp-4, osm-1, osm-12, osm-5, osta-1, paf-1, poml-1, ptp-8, R07E5.17, R102.1, R12H7.4, spe-49, T08G11.3, T10B10.8, T28F2.1, tank-1,
tbb-4, tctn-1, tmem-231, ttm-5, wdr-60, ZC13.2

Genes expressed here: enriched, WBPaper00061340; WBPaper00061651 (15):
pgal-1, F37C4.5, nhr-213, tbcb-1, E02A10.3, F14B6.2, C01G5.25, F46C5.2, F02D8.4, tmem-218, inpp-1, tppp-1, sto-5, pugs-4, glb-23

Genes expressed here: enriched, WBPaper00061651 (55):
hsp-25, zip-2, cepr-104.2, ZK1320.13, T04A8.18, W01B11.6, srsy-2, T28D9.1, K02F2.5, aqp-2, cyn-3, F30A10.3, egl-3, sbt-1, F42C5.9, ins-18, gst-5, nssp-57, B0228.7, tts-2, hex-2, rpl-35, C08G9.1, F38B7.3, ZK652.8,
M7.8, rfip-1, glb-10, glb-9, tag-180, cah-6, glb-20, rab-37, egl-21, C49G7.12, lst-4, F19C6.2, T23F2.3, flp-9, cysl-1, ndua-8, rpl-37.1, melo-1, C32D5.8, C06B3.6, osta-2, H14E04.3, F14D7.12, pghm-1, cab-1,
tag-322, nrsn-1, F33G12.6, nlp-47, nssp-70

Genes expressed here: enriched, WBPaper00061651; WBPaper00065841 (22):
del-4 gst-40 npr-37 nlp-69 F22F4.4 nlp-43 nssp-8 C33B4.4 ins-1 flp-11 oac-57 znf-474 nssp-68 B0563.7 C30F2.2 flp-14 C18F10.2 tbx-2 nssp-66 cpna-4 F58E6.11 fmi-1

Genes expressed here: enriched, WBPaper00065841 (68):
aman-3, anr-7, B0496.11, bre-2, C03C11.1, C04E6.12, C05B5.4, C06E1.7, C09H10.4, C16D9.3, C16D9.5, C18G1.8, C56E10.3, cng-1, ctg-2, cwp-2, dmsr-6, F02C12.2, F10E9.1, F13H10.9, F14D7.8, F26F2.10, F28B4.4, F28G4.3, F47B8.10,
F57B1.6, F59A7.14, fbxa-100, fbxa-18, fbxa-88, fut-5, fut-6, gei-13, glb-13, glb-28, glc-3, gtnt-1, gtnt-10, gtnt-11, inx-3, nekl-4, nhr-225, npr-45, nssp-14, nssp-87, oac-19, otpl-4, ptr-25, R03G8.6, R05G6.1,
R10E9.2, R12B2.3, R12C12.9, rabr-2, sms-5, snt-5, srd-49, srh-280, T05F1.7, tat-6, warf-1, Y53G8AM.4, Y55F3C.13, Y60A9.1, Y73B6A.2, Y75B8A.33, ZK1055.2, ZK994.6
